regulation of circadian sleep/wake cycle
Drosophila melanogaster, Gene Ontology annotations

Any process that modulates the frequency, rate or extent of the circadian sleep/wake cycle.

Identifier: GO:0042749
Parent terms: is a regulation of circadian rhythm; is a regulation of behavior
Regulates: regulates circadian sleep/wake cycle
Child terms with annotated genes: regulation of circadian sleep/wake cycle, wakefulness (5); regulation of circadian sleep/wake cycle, sleep (40)
Aspect: biological process
Evidence codes: IGI genetic interaction; IMP mutant phenotype

Genes annotated directly (7):
- S (Star): involved in, IGI with rho PMID:17694052
- Pdf (Pigment-dispersing factor): involved in, IMP PMID:19230663
- rho (rhomboid): involved in, IMP PMID:17694052
- Rdl (Resistant to dieldrin): involved in, IMP PMID:19230663
- tim (timeless): involved in, IMP PMID:16938867
- Pdfr (Pigment-dispersing factor receptor): involved in, IMP PMID:19230663
- Gabat (gamma-aminobutyric acid transaminase): involved in, IMP PMID:24637426

Further genes annotated to more specific terms (43):
- 5-HT1A (5-hydroxytryptamine (serotonin) receptor 1A)
- Acer (Angiotensin-converting enzyme-related)
- bgm (bubblegum)
- BTBD9 (BTB (POZ) domain containing 9)
- Clk (Clock)
- CrebB (Cyclic-AMP response element binding protein B)
- cry (cryptochrome)
- cue (cueball)
- Cul3 (Cullin 3)
- cyc (cycle)
- Dh31 (Diuretic hormone 31)
- Dop1R2 (Dopamine 1-like receptor 2)
- dyw (daywake)
- EcR (Ecdysone receptor)
- Ets96B (Ets96B)
- Fbxl4 (F box and leucine-rich-repeat gene 4)
- Hk (Hyperkinetic)
- hll (heimdall)
- homer (homer)
- Hsp83 (Heat shock protein 83)
- Ih (I[[h]] channel)
- inc (insomniac)
- InR (Insulin-like receptor)
- lncRNA:yar (yellow-achaete intergenic RNA)
- mir-276a (mir-276a stem loop)
- mir-276b (mir-276b stem loop)
- mir-92a (mir-92a stem loop)
- mld (molting defective)
- Nca (Neurocalcin)
- Oamb (Octopamine receptor in mushroom bodies)
- per (period)
- Pka-C1 (Protein kinase, cAMP-dependent, catalytic subunit 1)
- qvr (quiver)
- rho-5 (rhomboid-5)
- sand (sandman)
- Sh (Shaker)
- Shab (Shaker cognate b)
- SIFa (SIFamide)
- speck (speck)
- TfAP-2 (Transcription factor AP-2)
- Trhn (Tryptophan hydroxylase neuronal)
- trsn (translin)
- wake (wide awake)
